GO term: endopeptidase regulator activity
Species: Gallus gallus
Database: Gene Ontology annotations
Description: Binds to and modulates the activity of a peptidase, any enzyme that hydrolyzes nonterminal peptide bonds in polypeptides.
Identifier: GO:0061135
Parent terms: is a peptidase regulator activity
Child terms with annotated genes: endopeptidase inhibitor activity (135); endopeptidase activator activity (14)
Aspect: molecular function
Evidence codes: IEA electronic annotation

Genes annotated directly (1):
- ABCA2 (ATP binding cassette subfamily A member 2): enables, IEA

Further genes annotated to more specific terms (148):
- SLCO1B3 (solute carrier organic anion transporter family member 1B3)
- SERPINB12 (serpin family B member 12)
- LOC769726 (kazal-type serine protease inhibitor domain-containing protein 1-like)
- TMEFF2 (transmembrane protein with EGF like and two follistatin like domains 2)
- SPIA9 (serpin family A member 1)
- HTRA3 (HtrA serine peptidase 3)
- SPIA4 (serpin family A member 1)
- SERPINB5 (serpin family B member 5)
- NRDC (nardilysin convertase)
- SERPINE3 (serpin family E member 3)
- SLCO3A1 (solute carrier organic anion transporter family member 3A1)
- TFPI2 (tissue factor pathway inhibitor 2)
- FSTL1 (follistatin like 1)
- KAZALD1 (Kazal type serine peptidase inhibitor domain 1)
- WFIKKN2 (WAP, follistatin/kazal, immunoglobulin, kunitz and netrin domain containing 2)
- ITIH6 (inter-alpha-trypsin inhibitor heavy chain family member 6)
- LOC107051508 (kunitz-type protease inhibitor 2-like)
- IGFBP7 (insulin like growth factor binding protein 7)
- PSME3 (proteasome activator subunit 3)
- R4GLT1
- CSTA (cystatin A)
- ITIH5 (inter-alpha-trypsin inhibitor heavy chain family member 5)
- LOC101749502 (ovoinhibitor-like)
- SLCO4C1 (solute carrier organic anion transporter family member 4C1)
- WFIKKN1 (WAP, follistatin/kazal, immunoglobulin, kunitz and netrin domain containing 1)
- SLCO1A2 (solute carrier organic anion transporter family member 1A2)
- GAPDH (glyceraldehyde-3-phosphate dehydrogenase)
- SERPINA1 (serpin family A member 1)
- SERPINH1 (serpin family H member 1)
- ROCK2 (Rho associated coiled-coil containing protein kinase 2)
- LOC424167 (collagen, type XXVIII, alpha 1-like)
- SFRP2 (secreted frizzled related protein 2)
- A0A8V0YTE6
- KNG1 (kininogen 1)
- ADRM1 (adhesion regulating molecule 1)
- SPIA3 (serpin family A member 1)
- CRB2 (crumbs 2, cell polarity complex component)
- C5 (complement component 5)
- PSMF1 (proteasome inhibitor subunit 1)
- APP (amyloid beta precursor protein)
- ITIH3 (inter-alpha-trypsin inhibitor heavy chain 3)
- AHSG (alpha 2-HS-glycoprotein)
- BIRC6 (baculoviral IAP repeat containing 6)
- A2ML2 (alpha-2-macroglobulin like 2)
- SPARCL1 (SPARC like 1)
- SPARC (secreted protein acidic and cysteine rich)
- FAM210A (family with sequence similarity 210 member A)
- A0A8V0X8L8
- SPOCK3 (SPARC/osteonectin, cwcv and kazal like domains proteoglycan 3)
- LOC107049127 (serpin A3-4-like)
- LOC101749216 (uncharacterized LOC101749216)
- HSPD1 (heat shock protein family D (Hsp60) member 1)
- FURIN (furin, paired basic amino acid cleaving enzyme)
- FSTL4 (follistatin like 4)
- USP14 (ubiquitin specific peptidase 14)
- SPOCK2 (SPARC/osteonectin, cwcv and kazal like domains proteoglycan 2)
- CST7 (cystatin F)
- SERPINC1 (serpin family C member 1)
- SERPINA10 (serpin family A member 10)
- WFDC2 (WAP four-disulfide core domain 2)
- TMEFF1 (transmembrane protein with EGF-like and two follistatin-like domains 1)
- SLCO5A1 (solute carrier organic anion transporter family member 5A1)
- SERPING1 (serpin family G member 1)
- COL28A1 (collagen type XXVIII alpha 1 chain)
- PSME1 (proteasome activator subunit 1)
- RECK (reversion inducing cysteine rich protein with kazal motifs)
- P85000
- PTTG2 (pituitary tumor-transforming 2)
- FST (follistatin)
- HRG (histidine rich glycoprotein)
- AGT (angiotensinogen)
- SPINT1 (serine peptidase inhibitor, Kunitz type 1)
- LOC121107687 (SPARC)
- SLCO2A1 (solute carrier organic anion transporter family member 2A1)
- LOC100859272 (WAP four-disulfide core domain protein 2-like)
- CSTB (cystatin B)
- SERPINB10A (serpin peptidase inhibitor, clade B (ovalbumin), member 10 A)
- CAST (calpastatin)
- COL6A3 (collagen type VI alpha 3 chain)
- SPINK7 (serine peptidase inhibitor, Kazal type 7 (putative))
- PAPLN (papilin, proteoglycan like sulfated glycoprotein)
- SLCO2B1 (solute carrier organic anion transporter family member 2B1)
- BIRC8 (baculoviral IAP repeat containing 8)
- SERPINF2 (serpin family F member 2)
- CAPN2 (calpain 2)
- LOC101749628 (serine protease inhibitor Kazal-type 6-like)
- CD109 (CD109 molecule)
- SLCO1C1 (solute carrier organic anion transporter family member 1C1)
- SLCO4A1 (solute carrier organic anion transporter family member 4A1)
- SERPINE2 (serpin family E member 2)
- AMBP (alpha-1-microglobulin/bikunin precursor)
- SPINK4 (serine peptidase inhibitor, Kazal type 4)
- TF (transferrin (ovotransferrin))
- SPINT4 (serine peptidase inhibitor, Kunitz type 4)
- OVOS4A (ovostatin 4A)
- C4 (complement 4)
- SMOC2 (SPARC related modular calcium binding 2)
- AGRN (agrin)
- CPAMD8 (C3 and PZP like, alpha-2-macroglobulin domain containing 8)
- CRIM1 (cysteine rich transmembrane BMP regulator 1)
- FSTL5 (follistatin like 5)
- SERPINB2 (serpin family B member 2)
- A2M (alpha-2-macroglobulin)
- SLCO1B1 (solute carrier organic anion transporter family member 1B1)
- A2ML1 (alpha-2-macroglobulin like 1)
- HTRA1 (HtrA serine peptidase 1)
- CFI (complement factor I)
- TIMP4 (TIMP metallopeptidase inhibitor 4)
- SPOCK1 (SPARC/osteonectin, cwcv and kazal like domains proteoglycan 1)
- NCSTN (nicastrin)
- NGF (nerve growth factor)
- PSMD14 (proteasome 26S subunit, non-ATPase 14)
- ITIH2 (inter-alpha-trypsin inhibitor heavy chain 2)
- PSENEN (presenilin enhancer, gamma-secretase subunit)
- APLP2 (amyloid beta precursor like protein 2)
- CST3 (cystatin C)
- OVALX (ovalbumin-related protein X (SERPINB14C))
- FSTL3 (follistatin like 3)
- P20740
- TIMP3 (TIMP metallopeptidase inhibitor 3)
- A0A8V0YII4
- SMOC1 (SPARC related modular calcium binding 1)
- SERPINF1 (serpin family F member 1)
- TFPI (tissue factor pathway inhibitor)
- CARD8 (caspase recruitment domain family, member 8)
- LOC416696 (collagen, type VII, alpha 1-like)
- SERPINB10B (serpin peptidase inhibitor, clade B (ovalbumin), member 10 B)
- SPINK2 (serine peptidase inhibitor, Kazal type 2 (acrosin-trypsin inhibitor))
- SERPINI1 (serpin family I member 1)
- SPINK5 (serine peptidase inhibitor, Kazal type 5)
- FETUB (fetuin B)
- A2ML3 (alpha-2-macroglobulin like 3)
- SERPINB1 (serpin family B member 1)
- RARRES1 (retinoic acid receptor responder 1)
- SORL1 (sortilin related receptor 1)
- OVS4B (ovostatin 4B)
- LXN (latexin)
- THBS1 (thrombospondin 1)
- SERPIND1 (serpin family D member 1)
- A0A8V0Y5Z7
- COL7A1 (collagen type VII alpha 1)
- LGMN (legumain)
- BIN1 (bridging integrator 1)
- OVALY (ovalbumin-related protein Y (SERPINB14B))
- C4A (complement C4A (Rodgers blood group))
- SPIA5 (serpin family A member 1)
- PCASP1 (paracaspase 1)
- TIMP2 (TIMP metallopeptidase inhibitor 2)
